Organism: Homo sapiens
Source: Harmonizome dataset DisGeNET Gene-Disease Associations
Set type: disease
Association: gene-disease associations curated from genetic association studies
Measurement: genetic association by data aggregation from genome-wide association and other genetic association studies

Genes (8):
FGF13 FGF2 FGF8 FGFR1 FGFR2 FGFR3 RUNX2 TWIST1

Gene list: Pfeiffer Syndrome
An acrocephalosyndactylia that has_material_basis_in mutations in the FGFR1 and FGFR2 gene which results_in premature fusion located_in skull. (Human Disease Ontology, DOID_14705)
Link: https://www.disgenet.org/browser/0/1/0/C0220658
